Organism: Homo sapiens
Source: Harmonizome dataset GeneRIF Biological Term Annotations
Set type: biological term
Association: gene-biological term associations from literature-supported statements describing functions of genes
Measurement: association by literature curation

Genes (168):
ABCC11, ACTN4, ADAMTS4, AGER, AIF1, AKT1, ANXA8L1, ARG1, BCL2, BIRC7, BMP7, CALR, CCL11, CCL20, CCL5, CCR1, CCR5, CCR6, CCR9, CD163, CD1D, CD274, CD276, CD4, CD40,
CD44, CD80, CD83, CD86, CD8A, CDH1, CDKN2A, CHI3L1, CLDN18, CRYAB, CTNNB1, CTNND1, CTSW, CXCL10, CXCL12, CXCL8, CXCR3, CXCR4, DCX, DIRAS3, EBAG9, EEF1A1, EGFR, ENTPD1, ERBB2,
ERP29, ESR1, ESR2, EZR, F3, FABP2, FABP4, FABP7, FAS, FASLG, FCGR3B, FLT1, FOXP3, FST, GAS6, GHRL, GHSR, GPER1, HGF, HMGB1, HMOX1, HSPA5, ICOSLG, IDH1, IDH2,
IDO1, IFNG, IL12B, IL13, IL16, IL17A, IL1B, IL22, IL23A, IL31, IL33, IL6, IL6R, INHBA, ITGAE, JUN, KDM4A, KDR, KIT, KLF4, KLRK1, KRT19, LAMP3, LEPR, MAP2K4,
MAPK3, MAPK8, MET, MICA, MICB, MIR214, MKI67, MMP1, MMP12, MMP13, MMP2, MMP3, MMP7, MMP9, MRC1, MTAP, MTOR, MUC16, MUC6, NKX2-1, NLRP3, NOB1, NOD2, NR1H4, NT5E,
OSM, P2RX4, PDCD1, PF4, PGR, PIK3CA, POLG, PROZ, PTEN, PTGER4, PTPN11, REG1A, RLN1, S100A8, S100A9, SLC5A5, SLC7A5, SNAI1, SOAT1, STAT1, STAT3, SUSD2, TEK, TERT, TFAM,
TG, TGFB1, TLR2, TLR4, TLR9, TNFRSF9, TNFSF10, TNFSF13, TNFSF13B, TNFSF14, TP53, TPM4, TPO, TREM1, VEGFA, VIM, VTCN1, ZBTB33

Gene list: infiltrating
